Perifollicular fibrosis
Homo sapiens, Human Phenotype Ontology gene annotations

Presence of excess fibrous connective tissue surrounding hair follicules.

Identifier: HP:0030054
Parent terms: is a Abnormal perifollicular morphology

Genes with this phenotype in their diseases (1):
- MBTPS2 (membrane bound transcription factor peptidase, site 2): keratosis follicularis spinulosa decalvans, X-linked (OMIM:308800)
